Organism: Homo sapiens
Source: Harmonizome dataset NURSA Protein Complexes
Set type: protein complex
Association: protein-protein complex associations by identification of protein in complex recovered using IP-MS
Measurement: protein complex by immuno-precipitation followed by mass spectrometry

Genes (373):
AAR2, ABT1, ACTL6A, ALDH16A1, ALYREF, ARHGAP23, ARMH3, ASH2L, ATAD5, B3GALT2, BARHL1, BAZ1A, BAZ1B, BCAS2, BCCIP, BCLAF1, BEND3, BLM, BOD1L1, BRIX1, BYSL, CACNB4, CARD11, CASP14, CCDC86,
CCNA1, CCNK, CD2BP2, CDC5L, CDK12, CDK9, CEP104, CFAP20, CHD3, CIMAP1D, CLUL1, CMSS1, COIL, CROT, CSE1L, CTTNBP2NL, CWC25, CXXC1, DCD, DDX10, DDX17, DDX18, DDX21, DDX23, DDX31,
DDX39A, DDX41, DDX5, DDX54, DENND5A, DERA, DHX15, DHX9, DIDO1, DIMT1, DKC1, DMAP1, DMXL2, DNAJA1, DPY30, DSP, EAPP, EBNA1BP2, EEA1, EEF1E1, EEF1G, EFTUD2, EIF4A1, EIF4G2, EIF6,
ELOA, ENTR1, EPRS1, ERH, EWSR1, EXOSC10, EXOSC2, EXOSC4, EXOSC6, FAM161B, FAU, FBL, FBXL8, FIP1L1, FLNA, FNBP4, GAR1, GNL3, GTF3C1, GTF3C4, GTPBP4, H1-10, H1-2, H2AZ2, H2BC10,
HCFC1, HNRNPA0, HNRNPA1, HNRNPA2B1, HNRNPC, HNRNPD, HNRNPH1, HNRNPK, HNRNPM, HNRNPR, HNRNPU, HNRNPUL1, HSPA13, HSPA1A, HSPA1L, HSPA4, HSPA5, HSPA8, HSPB1, IARS1, ILF2, ILF3, IMP3, IMP4, KIF23,
KPNA1, KPNA2, KPNA6, KRR1, LAMB3, LAMC2, LARP1B, LARP7, LARS1, LMNA, LTV1, LUC7L2, LUC7L3, MAD1L1, MAP7D2, MATR3, MBD4, MDC1, MED23, METTL3, MIOS, MKI67, MOB4, MPHOSPH10, MPHOSPH6,
MTREX, MYBBP1A, NAA50, NACA, NAT10, NDRG1, NEK10, NHP2, NLN, NOL6, NOL7, NOLC1, NOP16, NOP2, NOP56, NOP58, NPM1, NSUN5P2, NT5DC1, NUCLEOLIN, NUFIP1, NUMA1, OTUD7B, PABPC1, PABPC3,
PBRM1, PCBP1, PHF8, PINX1, POLDIP3, POLR1A, POLR1C, POLR1E, POLR1G, PRDX2, PRPF19, PRPF3, PRPF31, PRPF40A, PRPF6, PRPF8, PRRC2A, PUF60, QARS, RACGAP1, RANBP9, RAPGEF6, RARS1, RBBP5, RBBP6,
RBBP7, RBM10, RBM17, RBM25, RBM39, RBMX, RCL1, RFC1, RFC2, RFC3, RFC4, RFC5, RIC1, RNPS1, RO60, RPL10, RPL10A, RPL11, RPL12, RPL13, RPL13A, RPL15, RPL17, RPL18, RPL19,
RPL21, RPL22, RPL23, RPL23A, RPL24, RPL27, RPL27A, RPL29, RPL3, RPL30, RPL31, RPL35, RPL35A, RPL36, RPL4, RPL5, RPL6, RPL7, RPL7A, RPL8, RPL9, RPLP0, RPLP2, RPS10, RPS11,
RPS12, RPS13, RPS14, RPS15A, RPS16, RPS18, RPS19, RPS2, RPS20, RPS23, RPS24, RPS25, RPS26, RPS28, RPS29, RPS3, RPS3A, RPS4X, RPS5, RPS6, RPS7, RPS8, RPS9, RPSA, RRP12,
RRP7A, RRP9, RSBN1, RSBN1L, RUVBL2, SART3, SASS6, SCAF11, SETD1A, SF3A1, SF3A3, SF3B1, SF3B2, SF3B3, SF3B4, SF3B5, SF3B6, SFSWAP, SH3YL1, SIM1, SLC67A2, SLTM, SMARCA5, SMARCC2, SMC3,
SMCHD1, SMG5, SNRNP200, SNRNP40, SNRPA1, SNRPB, SNRPD1, SNRPD2, SNRPD3, SNRPE, SNRPF, SNRPG, SNU13, SPOUT1, SRP14, SRP9, SRPK1, SRSF2, SRSF3, SSB, STRN, STRN3, SUPT7L, SYNCRIP, TADA1,
TADA2B, TAF10, TAF5L, TAF9B, TARDBP, TASOR2, TBL3, TCOF1, TEX11, TFIP11, THRAP3, TMEM11, TOP1, TOP2A, TOP2B, TRIP12, TRIP13, TRMT1L, TRRAP, TSR1, TSSC4, TUBA1C, TUBB, TUBB4B, TXN,
U2AF1, U2AF2, U2SURP, UBE2O, UBQLN1, UTP18, WDR24, WDR33, WDR36, WDR5, WDR82, YBX1, YPEL5, YTHDC2, YWHAQ, ZBTB43, ZBTB44, ZC3H18, ZC3HAV1, ZFC3H1, ZFR, ZNF780B, ZZEF1

Gene list: CS-9665B (CASP3)
